Organism: Homo sapiens
Source: Enrichr library lncHUB lncRNA Co-Expression
Set type: genes whose expression correlates most with the named gene across public RNA-seq samples
Resource: https://amp.pharm.mssm.edu/lnchub/

Genes (100):
HACD4, NAIP, TEX52, CARD8, RAB44, RASGRP4, FAM229A, FMNL1, TSSK3, ARL17A, ATG16L2, LINGO3, CCDC200, FLT3, AGO4, KMT2D, ATP8B4, TMEM71, LRRC37A2, NFE2, SLC26A8, DOCK8, GOLGA8O, PEAK3, RNASE2,
CSF3R, GOLGA8H, C16orf54, LAIR1, ARL17B, GOLGA8M, SPN, NPIPB8, GOLGA8Q, GOLGA8K, SPDYE2B, NUTM2G, DNAH1, CEACAM4, SIRPD, PLPPR3, C11orf21, TSSK4, IL17RA, LRRC37A, GOLGA8T, CNTRL, SRGN, CD33, NCKAP1L,
BTBD18, MS4A4E, ADGRE2, EVI2B, TMEM106A, MNDA, MYO1F, PRAM1, RAB37, GOLGA8N, PLCB2, CLEC12B, CFP, CLEC12A, MYO15B, ZNF169, EBLN2, GAB3, GOLGA8R, PARVG, SEC31B, NPIPB5, TAS2R60, SIRPB2, SPDYE6,
P2RX1, PRSS57, IRAK3, ARMH1, SPDYE21, RNF24, RGS18, TEC, GAPT, DPEP2, PLEK, BIN2, DOCK2, LYL1, FES, RASGRP2, ARRDC5, HSH2D, FAM117A, NLRP3, WDFY2, GOLGA8J, TAS2R41, TSPAN32, NPIPB9

Gene list: MYADM-AS1
